# molybdopterin cofactor metabolic process

Organism: Aspergillus nidulans FGSC A4
Source: Gene Ontology annotations
Aspect: biological process
Evidence codes: IBA biological aspect of ancestor

The chemical reactions and pathways involving the molybdopterin cofactor (Moco), essential for the catalytic activity of some enzymes, e.g. sulfite oxidase, xanthine dehydrogenase, and aldehyde oxidase. The cofactor consists of a mononuclear molybdenum (Mo-molybdopterin) or tungsten ion (W-molybdopterin) coordinated by one or two molybdopterin ligands.

Genes annotated directly (2):
- ANIA_05314 (uncharacterized protein): involved in, IBA
- hxB (protein hxB): involved in, IBA

Further genes annotated to more specific terms (6):
ANIA_00947, ANIA_03778, ANIA_09038, cnxG, cnxH, uba4

Identifier: GO:0043545
Synonyms: Moco metabolic process; Moco metabolism; molybdopterin cofactor metabolism
Parent terms: is a organophosphate metabolic process; is a prosthetic group metabolic process
Child terms with annotated genes: Mo-molybdopterin cofactor metabolic process (7); molybdopterin cofactor biosynthetic process (7)
